Organism: Homo sapiens
Source: Enrichr library Rummagene signatures
Set type: gene sets mined from supplementary tables of open-access papers
Resource: https://rummagene.com/

Labelled up (119):
- ACSL4 (acyl-CoA synthetase long chain family member 4)
- ACTA2 (actin alpha 2, smooth muscle)
- ADAMTS6 (ADAM metallopeptidase with thrombospondin type 1 motif 6)
- AGPAT5 (1-acylglycerol-3-phosphate O-acyltransferase 5)
- AGR2 (anterior gradient 2, protein disulphide isomerase family member)
- AIMP1 (aminoacyl tRNA synthetase complex interacting multifunctional protein 1)
- ANKRD49 (ankyrin repeat domain 49)
- ANXA2 (annexin A2)
- ANXA2P2 (annexin A2 pseudogene 2)
- ANXA4 (annexin A4)
- APOL1 (apolipoprotein L1)
- APOL2 (apolipoprotein L2)
- ARID5B (AT-rich interaction domain 5B)
- B2M (beta-2-microglobulin)
- C4BPA (complement component 4 binding protein alpha)
- CALCRL (calcitonin receptor like receptor)
- CAPNS1 (calpain small subunit 1)
- CAPZA2 (capping actin protein of muscle Z-line subunit alpha 2)
- CASP4 (caspase 4)
- CASP5 (caspase 5)
- CBLB (Cbl proto-oncogene B)
- CD68 (CD68 molecule)
- CD9 (CD9 molecule)
- CLCF1 (cardiotrophin like cytokine factor 1)
- CLDN4 (claudin 4)
- CREM (cAMP responsive element modulator)
- CRYAB (crystallin alpha B)
- CTTNBP2NL (CTTNBP2 N-terminal like)
- CXCL14 (C-X-C motif chemokine ligand 14)
- DEFB1 (defensin beta 1)
- DEPP1 (DEPP autophagy regulator 1)
- DHRS3 (dehydrogenase/reductase 3)
- DHX15 (DEAH-box helicase 15)
- DIXDC1 (DIX domain containing 1)
- DPH3 (diphthamide biosynthesis 3)
- DPH3P1 (diphthamide biosynthesis 3 pseudogene 1)
- DSTN (destrin, actin depolymerizing factor)
- EFNA1 (ephrin A1)
- EPSTI1 (epithelial stromal interaction 1)
- ETHE1 (ETHE1 persulfide dioxygenase)
- FAM167B (family with sequence similarity 167 member B)
- FXYD2 (FXYD domain containing ion transport regulator 2)
- FXYD3 (FXYD domain containing ion transport regulator 3)
- G0S2 (G0/G1 switch 2)
- GABRP (gamma-aminobutyric acid type A receptor subunit pi)
- GAST (gastrin)
- GBP1 (guanylate binding protein 1)
- GBP2 (guanylate binding protein 2)
- GBP3 (guanylate binding protein 3)
- GLRX (glutaredoxin)
- GPX3 (glutathione peroxidase 3)
- GRAMD1C (GRAM domain containing 1C)
- GRAMD2B (GRAM domain containing 2B)
- HIF1A (hypoxia inducible factor 1 subunit alpha)
- ISG20 (interferon stimulated exonuclease gene 20)
- JOSD2 (Josephin domain containing 2)
- KIAA0040 (KIAA0040)
- KLF6 (KLF transcription factor 6)
- LDHA (lactate dehydrogenase A)
- LGALS3 (galectin 3)
- MGST1 (microsomal glutathione S-transferase 1)
- MICOS13 (mitochondrial contact site and cristae organizing system subunit 13)
- MT1X (metallothionein 1X)
- MT2A (metallothionein 2A)
- MYL12A (myosin light chain 12A)
- MYL12B (myosin light chain 12B)
- MYL6 (myosin light chain 6)
- MYL9 (myosin light chain 9)
- NABP1 (nucleic acid binding protein 1)
- NCOA7 (nuclear receptor coactivator 7)
- NEXN (nexilin F-actin binding protein)
- NNMT (nicotinamide N-methyltransferase)
- PEX16 (peroxisomal biogenesis factor 16)
- PHYHIPL (phytanoyl-CoA 2-hydroxylase interacting protein like)
- POLD4 (DNA polymerase delta 4, accessory subunit)
- PSMA7 (proteasome 20S subunit alpha 7)
- S100A1 (S100 calcium binding protein A1)
- S100A10 (S100 calcium binding protein A10)
- S100A11 (S100 calcium binding protein A11)
- S100A16 (S100 calcium binding protein A16)
- S100A4 (S100 calcium binding protein A4)
- S100A6 (S100 calcium binding protein A6)
- SBDS (SBDS ribosome maturation factor)
- SCGB2A1 (secretoglobin family 2A member 1)
- SCGB2A2 (secretoglobin family 2A member 2)
- SCO2 (synthesis of cytochrome C oxidase 2)
- SELENOM (selenoprotein M)
- SELENOP (selenoprotein P)
- SELENOS (selenoprotein S)
- SERPING1 (serpin family G member 1)
- SH3BGRL3 (SH3 domain binding glutamate rich protein like 3)
- SHOC2 (SHOC2 leucine rich repeat scaffold protein)
- SLC34A2 (solute carrier family 34 member 2)
- SLPI (secretory leukocyte peptidase inhibitor)
- SNX29 (sorting nexin 29)
- SNX29P2 (sorting nexin 29 pseudogene 2)
- SOD2 (superoxide dismutase 2)
- SP110 (SP110 nuclear body protein)
- SP140 (SP140 nuclear body protein)
- SP140L (SP140 like nuclear body protein)
- STC1 (stanniocalcin 1)
- STK38 (serine/threonine kinase 38)
- TAGLN (transgelin)
- TGFB1I1 (transforming growth factor beta 1 induced transcript 1)
- TIMP1 (TIMP metallopeptidase inhibitor 1)
- TM4SF1 (transmembrane 4 L six family member 1)
- TMC5 (transmembrane channel like 5)
- TMEM154 (transmembrane protein 154)
- TMEM92 (transmembrane protein 92)
- TNFAIP2 (TNF alpha induced protein 2)
- TOM1 (target of myb1 membrane trafficking protein)
- TPD52L1 (TPD52 like 1)
- TPM1 (tropomyosin 1)
- TPM2 (tropomyosin 2)
- TSPAN4 (tetraspanin 4)
- TSPO (translocator protein)
- TYMP (thymidine phosphorylase)
- VCAN (versican)
- WDR1 (WD repeat domain 1)

Gene list: PMC9632455-hoac043 Supplementary st3.xlsx-Up-regulated genes-Unnamed 10
Study: PMC9632455
